# TG(16:0/18:4(6Z,9Z,12Z,15Z)/20:4(5Z,8Z,11Z,14Z))

Organism: Homo sapiens
Source: Harmonizome dataset HMDB Metabolites of Enzymes
Set type: metabolite
Association: protein-metabolite associations by manual literature curation
Measurement: association by literature curation

Genes (34):
MOGAT2, MGLL, APOA1, CES1, DGAT1, APOA5, MOGAT3, PNLIPRP1, CD36, CPT1B, PNLIPRP2, LIPG, APOC3, CETP, DGAT2, LIPE, PNPLA3, APOB, CEL, CPT1A, PNPLA4, CPT2, MOGAT1, SLC27A1, APOE,
PLB1, MTTP, APOA4, PNLIP, LIPF, P4HB, LPL, LIPA, LIPC

Link: http://www.hmdb.ca/metabolites/HMDB44518
